Organism: Drosophila melanogaster
Source: Alliance of Genome Resources curated wild-type expression

Genes expressed here (2):
- ChAT (Choline acetyltransferase): (adult stage, in situ reporter) PMID:32216875
- unc-4 (unc-4): (adult stage, in situ reporter) PMID:32216875

Further genes annotated to more specific terms (10):
ct, Gr10a, Gr33a, Gr36c, Gr66a, Gr94a, Gr97a, Root, tap, TrpA1

Structure: sensory neuron of campaniform sensillum
Sensory neuron of a campaniform sensillum.
Identifier: FBbt:00048057
Synonyms: campaniform sensillum neuron; sensory neuron of sensillum campaniformium
Parent terms: is a eo neuron
Child terms with annotated genes: v'es2 neuron (4); v''esA neuron (1); v''esB neuron (1); gustatory receptor neuron B1 of the terminal organ dorsolateral group (2); gustatory receptor neuron B2 of the terminal organ dorsolateral group (3); gustatory receptor neuron C1 of the terminal organ distal group (3); gustatory receptor neuron C2 of the terminal organ distal group (3); gustatory receptor neuron C3 of the terminal organ distal group (3)
